Organism: Homo sapiens
Source: miEAA, miRPathDB Reactome mature

microRNAs (9):
- hsa-miR-16-5p
- hsa-miR-324-5p
- hsa-miR-3663-3p
- hsa-miR-4471
- hsa-miR-4662a-3p
- hsa-miR-541-5p
- hsa-miR-615-3p
- hsa-miR-8059
- hsa-miR-92a-3p

microRNA set: Cooperation of Prefoldin and TriC/CCT in actin and tubulin folding
